Organism: Drosophila melanogaster
Source: Gene Ontology annotations
Aspect: molecular function
Evidence codes: IBA biological aspect of ancestor; IEA electronic annotation; IMP mutant phenotype

Genes annotated directly (1):
- sfl (sulfateless): enables, IMP PMID:10806213; IEA; IBA

GO term: heparan sulfate N-sulfotransferase activity
Catalysis of the reaction: 3'-phosphoadenylyl sulfate + alpha-D-glucosaminyl-[heparan sulfate](n) = adenosine 3',5'-bisphosphate + 2 H+ + N-sulfo-alpha-D-glucosaminyl-[heparan sulfate](n).
Identifier: GO:0015016
Synonyms: [heparan sulfate]-glucosamine N-sulfotransferase activity; [heparan sulphate]-glucosamine N-sulphotransferase activity; desulfoheparin sulfotransferase activity; heparin-glucosamine N-sulfotransferase activity; heparitin N-sulfotransferase activity; heparitin N-sulphotransferase activity
Parent terms: is a heparan sulfate sulfotransferase activity
